Organism: Rattus norvegicus
Source: Reactome, Enrichment Map gene sets
Note: members projected from human orthologs

Genes (13):
- Fgf1 (fibroblast growth factor 1)
- Fgf17 (fibroblast growth factor 17)
- Fgf2 (fibroblast growth factor 2)
- Fgf20 (fibroblast growth factor 20)
- Fgf23 (fibroblast growth factor 23)
- Fgf4 (fibroblast growth factor 4)
- Fgf5 (fibroblast growth factor 5)
- Fgf6 (fibroblast growth factor 6)
- Fgf8 (fibroblast growth factor 8)
- Fgf9 (fibroblast growth factor 9)
- Fgfr1 (Fibroblast growth factor receptor 1)
- Gipc1 (GIPC PDZ domain containing family, member 1)
- Tgfbr3 (transforming growth factor beta receptor 3)

Pathway: FGFR1c ligand binding and activation
Identifier: R-RNO-190373.1
